GO term: regulation of triglyceride biosynthetic process
Species: Homo sapiens
Database: Gene Ontology annotations
Description: Any process that modulates the rate, frequency, or extent of triglyceride biosynthesis. Triglyceride biosynthesis is the collection of chemical reactions and pathways resulting in the formation of triglyceride, any triester of glycerol.
Identifier: GO:0010866
Synonyms: regulation of triacylglycerol biosynthetic process
Parent terms: is a regulation of lipid biosynthetic process; is a regulation of triglyceride metabolic process
Regulates: regulates triglyceride biosynthetic process
Child terms with annotated genes: positive regulation of triglyceride biosynthetic process (14); negative regulation of triglyceride biosynthetic process (6)
Aspect: biological process
Evidence codes: IDA direct assay; IEA electronic annotation

Genes annotated directly (2):
- THRSP (thyroid hormone responsive): involved in, IEA
- C3 (complement C3): involved in, IDA PMID:10432298

Further genes annotated to more specific terms (20):
KAT5 SREBF1 LDLR PLIN5 MFSD2A GPLD1 SLC27A1 CNEP1R1 MIR30C1 MIR548P MIR29B1 FBXW7 SIRT1 SIK1 CTDNEP1 SCARB1 DGAT2 NR1H3 TMX1 NR1H2
